neuralgic amyotrophy
Homo sapiens, GenCC gene-disease validity submissions

Identifier: MONDO:0017362

Genes (1):
- SEPTIN9 (septin 9): moderate (autosomal dominant, ClinGen) PMID:16186812 PMID:17468182
